# cytosolic transport (GO:0016482)

Organism: Caenorhabditis elegans
Source: WormEnrichr library GO Biological Process AutoRIF Predicted zscore
Set type: genes predicted for the term from their co-expression with genes already linked to it

Genes (200):
aat-5, abts-3, acy-1, aex-3, amt-3, arrd-17, atgp-1, atln-2, avr-14, bam-2, bug-1, C03H5.6, C26D10.6, C29H12.6, cab-1, cah-6, camt-1, ccb-1, cdk-14, cdka-1, ceh-18, cest-19, cfi-1, cha-1, ckr-2,
clip-1, cpna-5, ctbp-1, daf-5, dgk-1, dgk-3, dgk-5, DH11.5, dlk-1, dmsr-1, dmsr-8, dop-5, dyc-1, dyn-1, eat-4, egl-10, egl-19, egl-2, egl-8, F10E7.9, F21D12.3, F28E10.1, F32B5.7, F33G12.6, F54E4.3,
F54G2.1, fmil-1, frm-3, frm-8, gar-2, gar-3, gbb-1, gfrl-1, glc-3, gpa-7, gpcp-1, grk-2, H10E21.5, hda-4, hif-1, hlh-30, ida-1, ilcr-1, inx-1, jip-1, jnk-1, jph-1, K05F1.6, K09E9.4, K09F5.6,
kcc-2, kin-1, kin-2, kin-29, klp-4, klu-1, kvs-3, lec-3, lev-10, lgc-39, lgc-50, lgc-56, lim-9, lin-14, lin-2, lin-59, M02E1.1, M03C11.1, marc-5, mef-2, mfsd-6, mgl-2, mgl-3, mig-39, miz-1,
mpz-1, nca-2, ncs-2, ncx-2, ncx-4, ndrr-2, nep-11, nep-21, nep-26, nfki-1, nhr-1, nhr-157, nhr-40, nhr-88, nlg-1, nrsn-1, nrx-1, nssp-70, olrn-1, pde-1, pde-3, pde-4, pdfr-1, pef-1, pitp-1,
pkc-1, plc-1, pll-1, prhg-1, ptl-1, ptp-1, ptp-3, qui-1, rbf-1, rgs-6, rhgf-1, rig-3, rimb-1, rpy-1, sad-1, saeg-1, seb-3, sem-4, shl-1, sipa-1, slo-1, sma-9, snf-11, sng-1, snt-1,
soc-2, spv-1, sul-2, syd-1, T12A7.2, T13H5.1, T23F2.2, T28D6.4, T28D6.5, tag-180, tax-6, tba-5, tbc-16, tmc-1, tom-1, tpa-1, trk-1, trp-1, trp-2, twk-2, ubc-17, unc-1, unc-10, unc-103, unc-104,
unc-13, unc-14, unc-18, unc-2, unc-31, unc-36, unc-41, unc-43, unc-49, unc-53, unc-64, unc-7, unc-73, unc-77, unc-79, unc-80, unc-9, W05H12.1, xbx-5, Y47A7.2, Y54G2A.26, Y64G10A.7, ZC581.9, zfh-2, ZK265.7
